Organism: Danio rerio
Source: Alliance of Genome Resources disease annotations
Evidence codes: IEA electronic annotation

Associated genes (1):
- sumf1 (sulfatase modifying factor 1): implicated via orthology, IEA based on SUMF1 (Hsa), Sumf1 (Mmu)

Disease: mucosulfatidosis
A sphingolipidosis that is characterized by leukodystrophy, ichthyosis, skeletal abnormalities and shortened life expectancy and has material basis in mutation in the SUMF1 gene that results in deficiency in multiple sulfatase enzymes.
Identifier: DOID:0050441
Synonyms: juvenile sulfatidoses; juvenile sulfatidosis; MSD; multiple sulfatase deficiencies; multiple sulfatase deficiency; multiple sulfatase deficiency disease
Parent terms: is a autosomal recessive disease; is a sphingolipidosis; is a Sulfatidosis
